Benzocaine Action Pathway
Rattus norvegicus, SMPDB, Enrichment Map gene sets

Identifier: SMP0000392
Note: members projected from human orthologs

Genes (27):
Adra1a, Atp1a1, Atp1a2, Atp1a3, Atp1a4, Atp1b1, Atp1b2, Atp1b3, Cacna1a, Cacna2d2, Cacnb1, Chrna4, Chrnb2, Drd1, Fxyd2, Grin1, Grin2a, Htr1a, Kcnd2, Oprm1, Pcsk2, Pomc, Scn10a, Scn1b, Slc6a2,
Slc6a3, Slc6a4
